positive regulation of glycogen (starch) synthase activity
Bos taurus, Gene Ontology annotations

Any process that activates or increases the frequency, rate or extent of glycogen (starch) synthase activity.

Identifier: GO:2000467
Synonyms: positive regulation of glycogen (starch) synthetase activity; positive regulation of UDP-glucose-glycogen glucosyltransferase activity; positive regulation of UDP-glucose:glycogen 4-alpha-D-glucosyltransferase activity; positive regulation of UDP-glycogen synthase activity; positive regulation of UDPG-glycogen synthetase activity; positive regulation of UDPG-glycogen transglucosylase activity
Parent terms: is a positive regulation of catalytic activity; is a regulation of glycogen (starch) synthase activity
Aspect: biological process
Evidence codes: ISS sequence or structural similarity

Genes annotated directly (1):
- ADIPOQ (adiponectin, C1Q and collagen domain containing): involved in, ISS
